Organism: Homo sapiens
Source: Probes & Drugs

Targets (15):
- PRKAG2 (protein kinase AMP-activated non-catalytic subunit gamma 2): inhibitor; biochemical pActivity 5.88
- STK26 (serine/threonine kinase 26): inhibitor; biochemical pActivity 5.84
- AKT2 (AKT serine/threonine kinase 2): inhibitor; biochemical pActivity 5.77
- PYGL (glycogen phosphorylase L): inhibitor; biochemical pActivity 5.67
- STK16 (serine/threonine kinase 16): inhibitor; biochemical pActivity 5.66
- PIM2 (Pim-2 proto-oncogene, serine/threonine kinase): inhibitor; biochemical pActivity 5.76
- AKT1 (AKT serine/threonine kinase 1): inhibitor; biochemical pActivity 5.75
- MAP3K4 (mitogen-activated protein kinase kinase kinase 4): inhibitor; biochemical pActivity 5.74
- MAPK14 (mitogen-activated protein kinase 14): inhibitor; biochemical pActivity 6.2
- NUCLEOLIN (nucleolin multifunctional protein): inhibitor; biochemical pActivity 5.64
- MAP2K2 (mitogen-activated protein kinase kinase 2): inhibitor; biochemical pActivity 5.65
- GRK2 (G protein-coupled receptor kinase 2): inhibitor; biochemical pActivity 5.73
- OPA1 (OPA1 mitochondrial dynamin like GTPase): inhibitor; biochemical pActivity 5.77
- CSNK1A1 (casein kinase 1 alpha 1): inhibitor; biochemical pActivity 5.65
- PIP4K2C (phosphatidylinositol-5-phosphate 4-kinase type 2 gamma): inhibitor; biochemical pActivity 5.78

Compound: GW796920X
